Organism: Homo sapiens
Source: ChEA3 tissue library, brain
Content: genes co-expressed with the factor in samples of this tissue

Co-expressed genes (300):
RP11-960H2.2, RP11-267C16.2, TOP1P1, PARP15, RP11-182I10.1, WTAP, ZNF292, RP11-712B9.6, HTN1, REXO1L1P, CYSLTR1, ALPK1, STMN1, TIGD1, TLK1, ARHGAP15, CFAP69, TMEM33, ZC3H11D, CTCFL, KCNE4, RP11-286N22.8, ACSM2A, TMEM212, ASTN2,
RP11-212D19.5, ZNF286A, TPH2, RP11-153M7.3, LDHAL6CP, RP11-386I23.1, SLFN12L, RP11-307A17.2, NXNL2, TECRL, OPHN1, RP11-749H20.3, PDE6A, TNFRSF9, ADH4, PKD1L2, KCNK6, SRSF6, ORC4, MORC4, THUMPD1, EPPIN, AP002962.1, PHIP, BAZ2B,
TCAF2, HERC4, C1orf56, G6PC1, CSNK1A1, CA5B, TMEM236, LCLAT1, STRN3, TCF4, WDPCP, KLHL28, KLRD1, SFT2D2, NHSL1, IQCF3, RASEF, ANKLE1, KIR3DX1, CALM2, TOB1, TRIM56, ZNF471, KYNU, OCLN,
TCF23, TRAPPC3L, CHD9, SRSF3, AL365202.1, MMS22L, CTC-281F24.3, IKZF3, AGO3, SHISA9, HTRA4, GCSAML, ASS1P11, ACSM2B, FRK, DELEC1, CCDC122, CAPZA1, FBXO48, SNRPGP10, SPATA6L, ARID4A, PGAM1P12, THOC2, SBNO1,
CTD-2554C21.2, HNRNPMP1, MCOLN3, ADGRE2, RP11-315O8.1, XRRA1, WFDC11, C5AR2, ASB3, PCDHA4, FSIP2, RDH16, CCND2, SREK1, HELB, ANKRD10, MCTP2, DUSP19, RO60, ABCC9, PTBP2, TEX35, HERC2P5, IYD, HERC2P8,
SLC14A2, CABP5, LINC02898, ZSCAN30, UGT2A1, HSD17B2, HTN3, MAP1B, RP5-1000K24.2, GALR1, EYS, H3-3B, OLA1P3, RP4-635E18.9, GLIPR1L2, SOX11, ZNF829, NCAPGP2, DERL2, CLN5, TMEM182, DAAM1, PATE4, RP11-568K15.1, ARL17B,
DYNAP, SULT1B1, EIF4E, PTGR3, ANKRD36C, CRLF3, NIBAN3, FERP1, RP11-572P18.1, RP1-76C18.1, CPLANE1, ARID2, ASB4, RPAP2, FCRL5, TRA2A, FAM241A, GBP4, TBL1XR1, VNN3P, SEC22B, PAN3, POLR2J3, TOGARAM2, CABP4,
AKR1B15, RP11-484L7.2, MIPOL1, SPTLC3, DCLRE1C, POU5F2, FOXL2NB, TSC22D2, MDM4, MPPED2, KCNE1, TMEM192, MRPL42, ZNF568, RP11-646I6.3, TFPI, CCL28, RBPJ, TMEM41B, POLK, FAM76A, SYT14, DPYSL2, CNOT9, RNF125,
MYOM3, SALL4P1, PAFAH1B2, NCMAP, ZNF716, ZNF605, ZNF793, EFCAB3, ABCA9, ACER1, NEMF, ABO, ZNF665, SLC9A4, C4orf36, POTEC, UGT1A1, HCAR1, RP11-526A4.1, FOXG1, RBBP5, SSBP2, SHISAL2A, CCDC125, ATRX,
TOR1AIP2, SPN, DNAJB7, POU2AF1, CCDC169, NFIB, F2RL3, VPS13B, CASP2, RP11-455G16.1, SLC22A25, ACOT11, ZNF969P, PPP1CB, CYP3A5, PPIP5K2, GADL1, PRDM14, RP11-10O17.1, MIER1, LYL1, CHP2, ZNF701, SLC5A1, PDS5B,
BAG4, MAP3K13, MYLK3, RANBP17, CCDC66, DNTTIP2, LRRC40, ZNF674, PUS7L, C4BPB, C6orf62, XAF1, BANF1P2, MTPAP, NFIA, OR4A14P, ZNF22, TMPRSS4, ANKRD36, RGPD5, STK3, DENND2C, WNK3, CRACR2A, FAM227A,
TMEM154, KCNA7, ZNF550, CREB5, RP11-460G11.2, ZNF875, ADNP, ACOXL, ZNF814, SCRG1, PSMA4, TBC1D8B, CCDC90B, PIAS1, ZNF506, INTU, LSM12, SET, RPS4XP5, L2HGDH, ZNF785, PRRG4, POC1B, SEC22A, KLHL33

Transcription factor: ZNF791 (zinc finger protein 791)
